GOBP_NEGATIVE_REGULATION_OF_PHOSPHOLIPID_METABOLIC_PROCESS
Mus musculus, MSigDB 2026.2.Mm, GO biological process

negative regulation of phospholipid metabolic process

Exact source: GO:1903726

Members (6):
Abca2, Apoc1, Lpcat1, Lpin1, Pdgfa, Pdgfb
